# endosome

Organism: Schizosaccharomyces pombe
Source: Gene Ontology annotations
Aspect: cellular component
Evidence codes: EXP inferred from experiment; HDA high-throughput direct assay; IBA biological aspect of ancestor; IDA direct assay; IEA electronic annotation; IMP mutant phenotype; IPI physical interaction; ISO sequence orthology; ISS sequence or structural similarity

A vacuole to which materials ingested by endocytosis are delivered.

Genes annotated directly (26):
- apl2 (AP-1 adaptor complex beta subunit Apl2): is active in, IDA PMID:19624755
- apl4 (AP-1 complex subunit gamma): is active in, IDA PMID:19624755
- apm1 (AP-1 complex subunit mu): is active in, IDA PMID:15047861; IDA PMID:19624755
- arc5 (ARP2/3 actin-organizing complex subunit Arc5): is active in, EXP PMID:41850284
- atg1801 (WD repeat-containing protein Atg1801): is active in, IDA PMID:23950735
- atg20 (sorting nexin Atg20): is active in, ISO
- atg6 (beclin family protein): is active in, IDA PMID:23950735
- avl9 (LAlv9 family protein): is active in, ISS
- bro1 (vacuolar protein-sorting protein): is active in, IBA | located in, IEA
- ist1 (MVB sorting pathway protein): is active in, ISO | located in, IEA
- psd3 (phosphatidylserine decarboxylase Psd3): is active in, ISO | located in, IEA
- psy1 (plasma membrane SNARE Psy1): is active in, IDA (existence overlaps meiotic interphase II) PMID:21832151
- sec72 (Sec7 domain-containing protein sec72): is active in, EXP PMID:41850284
- sfp47 (SH3 domain-containing protein): is active in, IPI with ubp4 PMID:20838651 | located in, IEA
- snx3 (sorting nexin Snx3): is active in, ISO
- snx41 (sorting nexin Snx41): is active in, ISO; IBA
- sst2 (AMSH-like ubiquitin-specific protease): is active in, IBA | located in, IEA
- syb1 (synaptobrevin family receptor): is active in, IDA PMID:19624755; EXP PMID:41850284 | located in, IEA
- ubp4 (ubiquitin hydrolase Ubp4): is active in, HDA PMID:20838651 | located in, IEA
- vas2 (AP-1 complex subunit sigma): is active in, IDA PMID:19624755 | located in, IEA
- vps16 (HOPS complex subunit Vps16): is active in, IBA | located in, IEA
- vps26 (retromer complex arrestin related endocytic adaptor ubunit Vps26): is active in, IMP PMID:16622069; IBA
- vps29 (retromer complex subunit Vps29): is active in, IMP PMID:16622069; IBA
- vps35 (retromer complex subunit Vps35): is active in, IMP PMID:16622069
- vps45 (vacuolar sorting protein Vps45): is active in, IDA PMID:17287531
- vps5 (retromer complex subunit Vps5): is active in, IMP PMID:16622069 | located in, IEA

Genes annotated directly: located in, IEA (5):
fsv1, hse1, sst6, vps28, ypt5

Genes annotated directly: is active in, IBA (17):
ent1, alx1, vps11, vps38, pep3, SPOM_SPBC32H8.01C, hsp9, ypt2, pik3, SPOM_SPAC16A10.03C, lsb6, vps4, neo1, mvp1, dop1, vps17, ent3

Further genes annotated to more specific terms (81):
akr1 ape2 apl5 atg15 atg24 atg2402 aut12 bet3 bet5 btn1 cfr1 cmp7 cnt5 cnt6 did2 did4 dnf1 dot2 emp70 end3 fab1 isp6 lap2 lcb4 mrl1
mug89 nbr1 pan1 pep12 pep7 pib1 ptn1 pxa1 rav1 ryh1 sec74 shd1 SPOM_SPAC15A10.06 SPOM_SPAC1805.10 SPOM_SPAC1F5.03C SPOM_SPAC23D3.13C SPOM_SPBC1709.03 SPOM_SPBC19C7.11 SPOM_SPBC887.02 sst4 tca17 tda3 tlg1 tlg2 trs120
trs130 trs20 trs23 trs31 trs33 trs65 vac14 vps10 vps1301 vps1302 vps15 vps20 vps24 vps25 vps3 vps32 vps33 vps36 vps41 vps51 vps53 vps54 vps55 vps60 vps68
vps8 vsl1 vta1 ypt3 ypt7 ypt71

Identifier: GO:0005768
Parent terms: is a cytoplasmic vesicle; part of endomembrane system
Child terms with annotated genes: early endosome (9); late endosome (38); endosome membrane (65); endosome lumen (1); CORVET complex (6); ESCRT complex (14); recycling endosome (1); TRAPPII protein complex (10)
